Compound: sertraline
Species: Homo sapiens
Database: Probes & Drugs

Targets (70):
- CHRM4 (cholinergic receptor muscarinic 4): cellular pActivity 6.0
- SLC18A2 (solute carrier family 18 member A2): biochemical pActivity 6.31
- SLC6A4 (solute carrier family 6 member 4): degrader, binding agent, inhibitor; biochemical pActivity 9.54; cellular pActivity 9.85; drug target
- CHRM2 (cholinergic receptor muscarinic 2): cellular pActivity 5.56
- FFP: biochemical pActivity 4.6
- ESR1 (estrogen receptor 1): biochemical pActivity 4.81
- ADRB1 (adrenoceptor beta 1): biochemical pActivity 5.08
- PGRMC1 (progesterone receptor membrane component 1): binding agent, inhibitor
- ALOX15 (arachidonate 15-lipoxygenase): biochemical pActivity 4.75
- CYP2J2 (cytochrome P450 family 2 subfamily J member 2): biochemical pActivity 4.73
- OPRK1 (opioid receptor kappa 1): biochemical pActivity 6.46
- HTR2B (5-hydroxytryptamine receptor 2B): cellular pActivity 5.47
- MC5R (melanocortin 5 receptor): cellular pActivity 5.36
- CYP2B6 (cytochrome P450 family 2 subfamily B member 6): biochemical pActivity 4.9
- ADRA2B (adrenoceptor alpha 2B): biochemical pActivity 5.54; cellular pActivity 6.91
- ADRA2A (adrenoceptor alpha 2A): biochemical pActivity 4.8; cellular pActivity 6.54
- CYP2D6 (cytochrome P450 family 2 subfamily D member 6 (gene/pseudogene)): biochemical pActivity 5.7
- DRD3 (dopamine receptor D3): biochemical pActivity 4.82
- HTR2A (5-hydroxytryptamine receptor 2A): biochemical pActivity 5.36; cellular pActivity 5.56
- CHRM3 (cholinergic receptor muscarinic 3): biochemical pActivity 4.96
- CACNA1C (calcium voltage-gated channel subunit alpha1 C): cellular pActivity 5.3
- HRH1 (histamine receptor H1): biochemical pActivity 4.64; cellular pActivity 4.64
- MAPK1 (mitogen-activated protein kinase 1): biochemical pActivity 4.45
- THPO (thrombopoietin): biochemical pActivity 4.9
- LUXR: biochemical pActivity 4.57
- SLC6A2 (solute carrier family 6 member 2): biochemical pActivity 6.52
- HTR1A (5-hydroxytryptamine receptor 1A): cellular pActivity 4.92
- KMT2A (lysine methyltransferase 2A): biochemical pActivity 5.0
- CYP3A4 (cytochrome P450 family 3 subfamily A member 4): biochemical pActivity 4.94
- FTL (ferritin light chain): biochemical pActivity 4.53
- KCNH2 (potassium voltage-gated channel subfamily H member 2): biochemical pActivity 5.71; cellular pActivity 5.12
- AVPR2 (arginine vasopressin receptor 2): biochemical pActivity 4.7
- DRD2 (dopamine receptor D2): biochemical pActivity 4.96
- SCN5A (sodium voltage-gated channel alpha subunit 5): cellular pActivity 4.8
- MC3R (melanocortin 3 receptor): biochemical pActivity 5.09
- HTR3A (5-hydroxytryptamine receptor 3A): biochemical pActivity 4.52
- MAPT (microtubule associated protein tau): biochemical pActivity 4.7
- AMPC: biochemical pActivity 4.55
- CYP1A2 (cytochrome P450 family 1 subfamily A member 2): biochemical pActivity 4.53
- SLC6A3 (solute carrier family 6 member 3): binding agent, inhibitor; biochemical pActivity 7.13; cellular pActivity 7.49
- MC4R (melanocortin 4 receptor): biochemical pActivity 4.99
- ADORA3 (adenosine A3 receptor): biochemical pActivity 4.63
- CHRM5 (cholinergic receptor muscarinic 5): cellular pActivity 6.36
- TP53 (tumor protein p53): biochemical pActivity 4.75
- CYP2C19 (cytochrome P450 family 2 subfamily C member 19): biochemical pActivity 5.58; cellular pActivity 6.0
- NR1I2 (nuclear receptor subfamily 1 group I member 2): biochemical pActivity 4.6
- TMEM97 (transmembrane protein 97): biochemical pActivity 5.28
- ABCB1 (ATP binding cassette subfamily B member 1): cellular pActivity 4.5
- OPRM1 (opioid receptor mu 1): biochemical pActivity 5.0
- TSHR (thyroid stimulating hormone receptor): biochemical pActivity 4.4
- ADRA2C (adrenoceptor alpha 2C): biochemical pActivity 5.4; cellular pActivity 5.77
- RORC (RAR related orphan receptor C): biochemical pActivity 4.65
- MLNR (motilin receptor): biochemical pActivity 4.73
- ADRA1B (adrenoceptor alpha 1B): biochemical pActivity 6.34
- SIGMAR1 (sigma receptor chaperone 1): biochemical pActivity 7.24; cellular pActivity 7.35
- CHRM1 (cholinergic receptor muscarinic 1): biochemical pActivity 5.01; cellular pActivity 6.2
- LEF: biochemical pActivity 5.0
- PMP22 (peripheral myelin protein 22): biochemical pActivity 4.47
- GMNN (geminin DNA replication inhibitor): biochemical pActivity 4.65
- MTOR (mechanistic target of rapamycin kinase): cellular pActivity 4.66
- MEN1 (menin 1): biochemical pActivity 5.0
- USP7 (ubiquitin specific peptidase 7): biochemical pActivity 4.42
- ADRA1A (adrenoceptor alpha 1A): biochemical pActivity 5.46; cellular pActivity 5.12
- GHSR (growth hormone secretagogue receptor): biochemical pActivity 4.8
- NFKB1 (nuclear factor kappa B subunit 1): biochemical pActivity 5.0
- ABCB11 (ATP binding cassette subfamily B member 11): biochemical pActivity 4.53
- HTR2C (5-hydroxytryptamine receptor 2C): biochemical pActivity 5.08; cellular pActivity 6.1
- SLC29A4 (solute carrier family 29 member 4): inhibitor
- HRH3 (histamine receptor H3): biochemical pActivity 4.55
- LMNA (lamin A/C): biochemical pActivity 4.78
